Biliary tract neoplasm
Homo sapiens, miEAA, MNDR precursor

microRNAs (517):
hsa-let-7a-1, hsa-let-7a-2, hsa-let-7a-3, hsa-let-7b, hsa-let-7c, hsa-let-7d, hsa-let-7e, hsa-let-7f-1, hsa-let-7f-2, hsa-let-7g, hsa-let-7i, hsa-mir-1-1, hsa-mir-1-2, hsa-mir-100, hsa-mir-101-1, hsa-mir-101-2, hsa-mir-103a-1, hsa-mir-103a-2, hsa-mir-103b-1, hsa-mir-103b-2, hsa-mir-105-1, hsa-mir-105-2, hsa-mir-106a, hsa-mir-106b, hsa-mir-107,
hsa-mir-10a, hsa-mir-10b, hsa-mir-1179, hsa-mir-1180, hsa-mir-1181, hsa-mir-1183, hsa-mir-1207, hsa-mir-122, hsa-mir-1224, hsa-mir-1227, hsa-mir-1228, hsa-mir-1229, hsa-mir-1233-1, hsa-mir-1233-2, hsa-mir-1234, hsa-mir-1236, hsa-mir-124-1, hsa-mir-124-2, hsa-mir-124-3, hsa-mir-1245a, hsa-mir-1245b, hsa-mir-1247, hsa-mir-1249, hsa-mir-1256, hsa-mir-1258,
hsa-mir-125a, hsa-mir-125b-1, hsa-mir-125b-2, hsa-mir-126, hsa-mir-1266, hsa-mir-127, hsa-mir-1271, hsa-mir-1273c, hsa-mir-1275, hsa-mir-128-1, hsa-mir-128-2, hsa-mir-1285-1, hsa-mir-1285-2, hsa-mir-1286, hsa-mir-1287, hsa-mir-129-1, hsa-mir-129-2, hsa-mir-1293, hsa-mir-1296, hsa-mir-1297, hsa-mir-1299, hsa-mir-1301, hsa-mir-1302-1, hsa-mir-1302-2, hsa-mir-1302-3,
hsa-mir-1302-4, hsa-mir-1302-5, hsa-mir-1302-6, hsa-mir-1302-7, hsa-mir-1302-8, hsa-mir-1303, hsa-mir-1305, hsa-mir-130a, hsa-mir-130b, hsa-mir-132, hsa-mir-1322, hsa-mir-133a-1, hsa-mir-133a-2, hsa-mir-133b, hsa-mir-134, hsa-mir-135a-1, hsa-mir-135a-2, hsa-mir-135b, hsa-mir-136, hsa-mir-138-1, hsa-mir-138-2, hsa-mir-139, hsa-mir-140, hsa-mir-141, hsa-mir-142,
hsa-mir-143, hsa-mir-144, hsa-mir-145, hsa-mir-146a, hsa-mir-146b, hsa-mir-147a, hsa-mir-147b, hsa-mir-148a, hsa-mir-148b, hsa-mir-149, hsa-mir-150, hsa-mir-151a, hsa-mir-151b, hsa-mir-152, hsa-mir-153-1, hsa-mir-153-2, hsa-mir-154, hsa-mir-155, hsa-mir-15a, hsa-mir-15b, hsa-mir-16-1, hsa-mir-16-2, hsa-mir-17, hsa-mir-181a-1, hsa-mir-181a-2,
hsa-mir-181b-1, hsa-mir-181b-2, hsa-mir-181c, hsa-mir-181d, hsa-mir-182, hsa-mir-1827, hsa-mir-183, hsa-mir-185, hsa-mir-186, hsa-mir-187, hsa-mir-188, hsa-mir-18a, hsa-mir-18b, hsa-mir-1909, hsa-mir-190a, hsa-mir-190b, hsa-mir-191, hsa-mir-1915, hsa-mir-192, hsa-mir-193a, hsa-mir-193b, hsa-mir-194-1, hsa-mir-194-2, hsa-mir-195, hsa-mir-196a-1,
hsa-mir-196a-2, hsa-mir-196b, hsa-mir-197, hsa-mir-198, hsa-mir-199a-1, hsa-mir-199a-2, hsa-mir-199b, hsa-mir-19a, hsa-mir-19b-1, hsa-mir-19b-2, hsa-mir-200a, hsa-mir-200b, hsa-mir-200c, hsa-mir-202, hsa-mir-204, hsa-mir-205, hsa-mir-206, hsa-mir-208a, hsa-mir-208b, hsa-mir-20a, hsa-mir-20b, hsa-mir-21, hsa-mir-210, hsa-mir-211, hsa-mir-212,
hsa-mir-214, hsa-mir-215, hsa-mir-216a, hsa-mir-216b, hsa-mir-217, hsa-mir-218-1, hsa-mir-218-2, hsa-mir-22, hsa-mir-221, hsa-mir-222, hsa-mir-223, hsa-mir-224, hsa-mir-2355, hsa-mir-23a, hsa-mir-23b, hsa-mir-24-1, hsa-mir-24-2, hsa-mir-25, hsa-mir-26a-1, hsa-mir-26a-2, hsa-mir-26b, hsa-mir-27a, hsa-mir-27b, hsa-mir-28, hsa-mir-296,
hsa-mir-297, hsa-mir-299, hsa-mir-29a, hsa-mir-29b-1, hsa-mir-29b-2, hsa-mir-29c, hsa-mir-300, hsa-mir-301a, hsa-mir-301b, hsa-mir-302a, hsa-mir-302b, hsa-mir-302c, hsa-mir-302d, hsa-mir-302e, hsa-mir-302f, hsa-mir-30a, hsa-mir-30b, hsa-mir-30c-1, hsa-mir-30c-2, hsa-mir-30d, hsa-mir-30e, hsa-mir-31, hsa-mir-3130-1, hsa-mir-3130-2, hsa-mir-3148,
hsa-mir-3151, hsa-mir-3163, hsa-mir-3179-1, hsa-mir-3179-2, hsa-mir-3179-3, hsa-mir-3186, hsa-mir-32, hsa-mir-320a, hsa-mir-320b-1, hsa-mir-320b-2, hsa-mir-320c-1, hsa-mir-320c-2, hsa-mir-320d-1, hsa-mir-320d-2, hsa-mir-320e, hsa-mir-323a, hsa-mir-323b, hsa-mir-324, hsa-mir-325, hsa-mir-326, hsa-mir-328, hsa-mir-329-1, hsa-mir-329-2, hsa-mir-330, hsa-mir-331,
hsa-mir-335, hsa-mir-337, hsa-mir-338, hsa-mir-339, hsa-mir-33a, hsa-mir-33b, hsa-mir-340, hsa-mir-342, hsa-mir-345, hsa-mir-346, hsa-mir-34a, hsa-mir-34b, hsa-mir-34c, hsa-mir-361, hsa-mir-362, hsa-mir-363, hsa-mir-365a, hsa-mir-365b, hsa-mir-367, hsa-mir-369, hsa-mir-370, hsa-mir-371a, hsa-mir-372, hsa-mir-373, hsa-mir-374a,
hsa-mir-374b, hsa-mir-375, hsa-mir-376a-1, hsa-mir-376a-2, hsa-mir-376b, hsa-mir-376c, hsa-mir-377, hsa-mir-378a, hsa-mir-378b, hsa-mir-378c, hsa-mir-378d-1, hsa-mir-378d-2, hsa-mir-378e, hsa-mir-378f, hsa-mir-378g, hsa-mir-378h, hsa-mir-378i, hsa-mir-379, hsa-mir-381, hsa-mir-382, hsa-mir-383, hsa-mir-384, hsa-mir-3940, hsa-mir-409, hsa-mir-410,
hsa-mir-411, hsa-mir-421, hsa-mir-422a, hsa-mir-423, hsa-mir-424, hsa-mir-425, hsa-mir-4306, hsa-mir-431, hsa-mir-432, hsa-mir-433, hsa-mir-448, hsa-mir-449a, hsa-mir-449b, hsa-mir-449c, hsa-mir-450a-1, hsa-mir-450a-2, hsa-mir-450b, hsa-mir-451b, hsa-mir-452, hsa-mir-454, hsa-mir-455, hsa-mir-483, hsa-mir-485, hsa-mir-487a, hsa-mir-487b,
hsa-mir-488, hsa-mir-489, hsa-mir-490, hsa-mir-491, hsa-mir-492, hsa-mir-493, hsa-mir-494, hsa-mir-495, hsa-mir-497, hsa-mir-498, hsa-mir-499a, hsa-mir-499b, hsa-mir-500a, hsa-mir-500b, hsa-mir-501, hsa-mir-502, hsa-mir-503, hsa-mir-504, hsa-mir-505, hsa-mir-506, hsa-mir-507, hsa-mir-508, hsa-mir-509-1, hsa-mir-509-2, hsa-mir-509-3,
hsa-mir-510, hsa-mir-511, hsa-mir-512-1, hsa-mir-512-2, hsa-mir-513a-1, hsa-mir-513a-2, hsa-mir-513b, hsa-mir-513c, hsa-mir-514a-1, hsa-mir-514a-2, hsa-mir-514a-3, hsa-mir-515-1, hsa-mir-515-2, hsa-mir-516a-1, hsa-mir-516a-2, hsa-mir-516b-1, hsa-mir-516b-2, hsa-mir-517a, hsa-mir-517c, hsa-mir-518a-1, hsa-mir-518a-2, hsa-mir-518b, hsa-mir-518c, hsa-mir-518e, hsa-mir-518f,
hsa-mir-519a-1, hsa-mir-519a-2, hsa-mir-519b, hsa-mir-519c, hsa-mir-519d, hsa-mir-519e, hsa-mir-520a, hsa-mir-520b, hsa-mir-520c, hsa-mir-520d, hsa-mir-520e, hsa-mir-520f, hsa-mir-520g, hsa-mir-520h, hsa-mir-521-1, hsa-mir-521-2, hsa-mir-522, hsa-mir-523, hsa-mir-524, hsa-mir-525, hsa-mir-526a-1, hsa-mir-526a-2, hsa-mir-526b, hsa-mir-527, hsa-mir-532,
hsa-mir-539, hsa-mir-542, hsa-mir-544a, hsa-mir-544b, hsa-mir-545, hsa-mir-548a-1, hsa-mir-548a-2, hsa-mir-548a-3, hsa-mir-548b, hsa-mir-548c, hsa-mir-548d-1, hsa-mir-548d-2, hsa-mir-550a-1, hsa-mir-550a-2, hsa-mir-550a-3, hsa-mir-550b-1, hsa-mir-550b-2, hsa-mir-551a, hsa-mir-552, hsa-mir-561, hsa-mir-567, hsa-mir-569, hsa-mir-570, hsa-mir-571, hsa-mir-572,
hsa-mir-574, hsa-mir-577, hsa-mir-582, hsa-mir-583, hsa-mir-584, hsa-mir-589, hsa-mir-590, hsa-mir-591, hsa-mir-592, hsa-mir-593, hsa-mir-595, hsa-mir-596, hsa-mir-598, hsa-mir-599, hsa-mir-600, hsa-mir-601, hsa-mir-603, hsa-mir-605, hsa-mir-608, hsa-mir-610, hsa-mir-611, hsa-mir-612, hsa-mir-614, hsa-mir-615, hsa-mir-616,
hsa-mir-617, hsa-mir-619, hsa-mir-621, hsa-mir-622, hsa-mir-624, hsa-mir-625, hsa-mir-627, hsa-mir-628, hsa-mir-629, hsa-mir-630, hsa-mir-632, hsa-mir-633, hsa-mir-635, hsa-mir-636, hsa-mir-637, hsa-mir-640, hsa-mir-641, hsa-mir-642a, hsa-mir-642b, hsa-mir-646, hsa-mir-647, hsa-mir-648, hsa-mir-652, hsa-mir-654, hsa-mir-655,
hsa-mir-657, hsa-mir-659, hsa-mir-660, hsa-mir-661, hsa-mir-662, hsa-mir-668, hsa-mir-671, hsa-mir-675, hsa-mir-7-1, hsa-mir-7-2, hsa-mir-7-3, hsa-mir-708, hsa-mir-711, hsa-mir-744, hsa-mir-758, hsa-mir-765, hsa-mir-766, hsa-mir-767, hsa-mir-769, hsa-mir-873, hsa-mir-874, hsa-mir-885, hsa-mir-9-1, hsa-mir-9-2, hsa-mir-9-3,
hsa-mir-922, hsa-mir-92a-1, hsa-mir-92a-2, hsa-mir-92b, hsa-mir-93, hsa-mir-933, hsa-mir-938, hsa-mir-941-1, hsa-mir-941-3, hsa-mir-941-4, hsa-mir-942, hsa-mir-944, hsa-mir-95, hsa-mir-96, hsa-mir-98, hsa-mir-99a, hsa-mir-99b
